# microtubule anchoring (GO:0034453)

Organism: Drosophila melanogaster
Source: FlyEnrichr library GO Biological Process GeneRIF Predicted zscore
Set type: genes predicted for the term from their co-expression with genes already linked to it

Genes (18):
BubR1, cmet, feo, Klp61F, Mi-2, msk, Mgtor, Nup154, Nup358, Nup98-96, pds5, rig, rod, snama, Spc105R, Sym, Uba1, woc
